Adamts1
Mus musculus, miEAA, NPInter mature

microRNAs (16):
- mmu-miR-125a-3p
- mmu-miR-125b-2-3p
- mmu-miR-143-3p
- mmu-miR-181a-5p
- mmu-miR-181b-5p
- mmu-miR-181d-5p
- mmu-miR-1906
- mmu-miR-22-3p
- mmu-miR-3072-3p
- mmu-miR-326-3p
- mmu-miR-330-3p
- mmu-miR-351-5p
- mmu-miR-382-3p
- mmu-miR-412-3p
- mmu-miR-6240
- mmu-miR-665-3p
